Thr/Ser-2 iModulon
Escherichia coli K-12 MG1655, iModulonDB, dataset precise1k

Regulator: Fnr and Crp and IHF and TdcA and TdcR
Function: Threonine/serine transport and catabolism
Category: Uncharacterized
Overlap with the known regulon: precision 80%, recall 57%
Method: independent component analysis of an RNA expression compendium
Expression variance explained: 0.10%

Member genes:
- tdcD (b3115): propionate kinase [Nucleotide transport and metabolism]
- tdcC (b3116): threonine/serine:H(+) symporter [Amino acid transport and metabolism]
- tdcB (b3117): catabolic threonine dehydratase [Amino acid transport and metabolism]
- tdcA (b3118): DNA-binding transcriptional activator TdcA [Transcription]
- cadB (b4132): lysine:cadaverine antiporter [Amino acid transport and metabolism]
